# increased circulating tumor necrosis factor level

Organism: Mus musculus
Source: Mouse Genome Informatics, Mammalian Phenotype annotations of single-gene genotypes

greater amount in the blood of a serum glycoprotein produced by activated macrophages and NK cells and involved in initiating local inflammatory responses, particularly by its action on the endothelium of local blood vessels; its actions result in increased vascular permeability and induction of expression of adhesion molecules on the endothelium

Genes whose perturbation gives this phenotype (86):
- Ash1l (ASH1 like histone lysine methyltransferase): Ash1l<Tn(pb-Act-RFP)1.AF0-180T25Zhu>/Ash1l<Tn(pb-Act-RFP)1.AF0-180T25Zhu> PMID:24012418
- Brd2 (bromodomain containing 2): Brd2<Gt(RRT234)Byg>/Brd2<+> PMID:19883376
- C1qtnf4 (C1q and tumor necrosis factor related protein 4): C1qtnf4<em1Smoc>/C1qtnf4<em1Smoc> PMID:33080044
- Cav1 (caveolin 1, caveolae protein): Cav1<tm1Mls>/Cav1<tm1Mls> PMID:16982844
- Ccl2 (C-C motif chemokine ligand 2): Ccl2<tm1Rol>/Ccl2<tm1Rol> PMID:19641038
- Cd209d (CD209d antigen): Cd209d<tm1.1Cfg>/Cd209d<tm1.1Cfg> PMID:19770268
- Cd44 (CD44 antigen): Cd44<tm1Mak>/Cd44<tm1Mak> PMID:11342603
- Cyrib (CYFIP related Rac1 interactor B): Cyrib<m1Ivdi>/Cyrib<m1Ivdi> PMID:31285585
- Dusp1 (dual specificity phosphatase 1): Dusp1<tm1Lex>/Dusp1<tm1Lex> PMID:16424221; Dusp1<tm1Brv>/Dusp1<tm1Brv> PMID:16380512
- Dusp11 (dual specificity phosphatase 11 (RNA/RNP complex 1-interacting)): Dusp11<Gt(BB0198)Wtsi>/Dusp11<Gt(BB0198)Wtsi> PMID:32796023
- Dusp22 (dual specificity phosphatase 22): Dusp22<tm1Tht>/Dusp22<tm1Tht> PMID:24714587
- Fasl (Fas ligand): Fasl<gld>/Fasl<gld> PMID:19794494; Fasl<tm1.1Ast>/Fasl<tm1.1Ast> PMID:19794494
- Ffar2 (free fatty acid receptor 2): Ffar2<tm2Lex>/Ffar2<tm2Lex> PMID:19917676
- Flt3 (FMS-like tyrosine kinase 3): Flt3<m1Btlr>/Flt3<m1Btlr> PMID:20457904
- Fos (Fos proto-oncogene, AP-1 transcription factor subunit): Fos<tm5.1Wag>/Fos<tm5.1Wag> PMID:21119595; Fos<tm6.1Wag>/Fos<tm6.1Wag> PMID:21119595
- Foxp3 (forkhead box P3): Foxp3<tm1Tch>/Y PMID:16275384
- fpw: fpw/fpw PMID:19513787
- Gpr101 (G protein-coupled receptor 101): Gpr101<em7036Tac>/Y
- Gt(ROSA)26Sor (gene trap ROSA 26, Philippe Soriano): Gt(ROSA)26Sor<tm2.1(CAG-PSTPIP1*)Dtg>/Gt(ROSA)26Sor<+> PMID:23293022
- Hck (Hck proto-oncogene, Src family tyrosine kinase): Hck<tm1Ern>/Hck<tm1Ern> PMID:12208875
- Hnrnpd (heterogeneous nuclear ribonucleoprotein D): Hnrnpd<tm1Rjsc>/Hnrnpd<tm1Rjsc> PMID:17085481
- Il10 (interleukin 10): Il10<tm1Cgn>/Il10<tm1Cgn> PMID:16380512; Il10<tm1Cgn>/Il10<tm1Cgn> PMID:19941312
- Il10ra (interleukin 10 receptor, alpha): Il10ra<tm1.2Jack>/Il10ra<tm1.2Jack> PMID:19941312
- Il18 (interleukin 18): Il18<tm1Khe>/Il18<tm1Khe> PMID:10816504
- Il1r1 (interleukin 1 receptor, type I): Il1r1<em1Qizh>/Il1r1<em1Qizh> PMID:37315560
- Il27ra (interleukin 27 receptor, alpha): Il27ra<tm1Mak>/Il27ra<tm1Mak> PMID:15004160
- Itgal (integrin alpha L): Itgal<tm1Mak>/Itgal<tm1Mak> PMID:12847222
- Itln1 (intelectin 1 (galactofuranose binding)): Itln1<em1Cya>/Itln1<em1Cya> PMID:29619269
- Lat2 (linker for activation of T cells family, member 2): Lat2<tm1Wz>/Lat2<tm1Wz> PMID:22308309
- Ldlr (low density lipoprotein receptor): Ldlr<tm1Her>/Ldlr<tm1Her> PMID:18410513
- Lgmn (legumain): Lgmn<tm1Ihn>/Lgmn<tm1Ihn> PMID:19106291
- Lif (leukemia inhibitory factor): Lif<tm1Stw>/Lif<tm1Stw> PMID:15702085
- Marchf2 (membrane associated ring-CH-type finger 2): Marchf2<em1Cnu>/Marchf2<em1Cnu> PMID:32935379
- Mavs (mitochondrial antiviral signaling protein): Mavs<tm1Aki>/Mavs<tm1Aki> PMID:20140199
- Mefv (Mediterranean fever): Mefv<tm5.1(MEFV)Chae>/Mefv<tm5.1(MEFV)Chae> PMID:21600797
- Mertk (MER proto-oncogene tyrosine kinase): Mertk<tm1Gkm>/Mertk<tm1Gkm> PMID:10092806
- Mir146 (microRNA 146): Mir146<tm1.1Bal>/Mir146<tm1.1Bal> PMID:21555486; Mir146<tm2.1Bal>/Mir146<tm2.1Bal> PMID:21555486
- N4bp1 (NEDD4 binding protein 1): N4bp1<tm1.2Vmd>/N4bp1<tm1.2Vmd> PMID:32971525
- Ncoa3 (nuclear receptor coactivator 3): Ncoa3<tm1Jxu>/Ncoa3<tm1Jxu> PMID:17349961
- Nfe2l2 (nuclear factor, erythroid derived 2, like 2): Nfe2l2<tm1Mym>/Nfe2l2<tm1Mym> PMID:18395094
- Nfil3 (nuclear factor, interleukin 3, regulated): Nfil3<tm1Pbro>/Nfil3<tm1Pbro> PMID:24442434
- Nfkbia (nuclear factor of kappa light polypeptide gene enhancer in B cells inhibitor, alpha): Nfkbia<tm1.1Pjc>/Nfkbia<tm1.1Pjc> PMID:20696914
- Nlrc3 (NLR family, CARD domain containing 3): Nlrc3<tm1Bhk>/Nlrc3<tm1Bhk> PMID:22863753
- Nlrp3 (NLR family, pyrin domain containing 3): Nlrp3<tm3.1Hhf>/Nlrp3<+> PMID:22558291
- Nod2 (nucleotide-binding oligomerization domain containing 2): Nod2<tm1Flv>/Nod2<tm1Flv> PMID:19139201
- Osmr (oncostatin M receptor): Osmr<tm1Mtan>/Osmr<tm1Mtan> PMID:24695736
- Parg (poly (ADP-ribose) glycohydrolase): Parg<tm1Zqw>/Parg<tm1Zqw> PMID:15282315
- Pcsk1 (proprotein convertase subtilisin/kexin type 1): Pcsk1<tm1Dfs>/Pcsk1<tm1Dfs> PMID:22396549
- Prdx5 (peroxiredoxin 5): Prdx5<tm1.1(KOMP)Vlcg>/Prdx5<tm1.1(KOMP)Vlcg> PMID:30044981
- Prf1 (perforin 1 (pore forming protein)): Prf1<tm1Sdz>/Prf1<tm1Sdz> PMID:15069016
- Psmb10 (proteasome (prosome, macropain) subunit, beta type 10): Psmb10<Tub6>/Psmb10<Tub6> PMID:29654304
- Rab27a (RAB27A, member RAS oncogene family): Rab27a<ash>/Rab27a<ash> PMID:23160464
- Ramp1 (receptor (calcitonin) activity modifying protein 1): Ramp1<tm1.1Tsuj>/Ramp1<tm1.1Tsuj> PMID:17923674
- Rc3h1 (RING CCCH (C3H) domains 1): Rc3h1<san>/Rc3h1<san> PMID:23583642
- Sectm1a (secreted and transmembrane 1A): Sectm1a<em1Gcfa>/Sectm1a<em1Gcfa> PMID:32170929
- Sh3bp2 (SH3-domain binding protein 2): Sh3bp2<tm1Bjro>/Sh3bp2<tm1Bjro> PMID:17218256; Sh3bp2<tm1.1Ics>/Sh3bp2<tm1.1Ics> PMID:25705883
- Sirt3 (sirtuin 3): Sirt3<tm1.1Fwa>/Sirt3<tm1.1Fwa> PMID:21856199
- Slamf6 (SLAM family member 6): Slamf6<tm1Dhow>/Slamf6<tm1Dhow> PMID:15879084
- Slc2a6 (solute carrier family 2 (facilitated glucose transporter), member 6): Slc2a6<em1Kusu>/Slc2a6<em1Kusu> PMID:30431159
- Smpdl3b (sphingomyelin phosphodiesterase, acid-like 3B): Smpdl3b<tm1a(EUCOMM)Wtsi>/Smpdl3b<tm1a(EUCOMM)Wtsi> PMID:26095358
- Snrnp40 (small nuclear ribonucleoprotein 40 (U5)): Snrnp40<em1Btlr>/Snrnp40<swp> PMID:31427773
- Sod1 (superoxide dismutase 1, soluble): Sod1<tm1Leb>/Sod1<tm1Leb> PMID:25036096
- Stat6 (signal transducer and activator of transcription 6): Stat6<tm1Gru>/Stat6<tm1Gru> PMID:12960353
- Sting1 (stimulator of interferon response cGAMP interactor 1): Sting1<em1Jmin>/Sting1<+> PMID:28951494
- Stk38 (serine/threonine kinase 38): Stk38<tm1Xen>/Stk38<tm1Xen> PMID:25981615
- Stx11 (syntaxin 11): Stx11<tm1.2Ics>/Stx11<tm1.2Ics> PMID:23160464
- Tbc1d23 (TBC1 domain family, member 23): Tbc1d23<Gt(BA0556)Wtsi>/Tbc1d23<Gt(BA0556)Wtsi> PMID:22312129
- Tbk1 (TANK-binding kinase 1): Tbk1<tm1.1Lex>/Tbk1<tm1.1Lex> PMID:20651301
- Thbd (thrombomodulin): Thbd<tm2.1Emc>/Thbd<tm2.1Emc> PMID:12208873
- Tlr7 (toll-like receptor 7): Tlr7<em2Anu>/Tlr7<+> PMID:35477763; Tlr7<em2Anu>/Y PMID:35477763
- Tmem106a (transmembrane protein 106A): Tmem106a<em1Cheyy>/Tmem106a<em1Cheyy> PMID:33006758
- Tmem268 (transmembrane protein 268): Tmem268<em1Cheyy>/Tmem268<em1Cheyy> PMID:38730209
- Tnf (tumor necrosis factor): Tnf<tm2Gkl>/Tnf<tm2Gkl> PMID:10204494; Tnf<tm2Gkl>/Tnf<+> PMID:10204494; Tnf<tm1Gkl>/Tnf<tm2Gkl> PMID:10204494; 3 more
- Tnfaip8l2 (tumor necrosis factor, alpha-induced protein 8-like 2): Tnfaip8l2<tm1Yhcn>/Tnfaip8l2<tm1Yhcn> PMID:18455983
- Tnfrsf1a (tumor necrosis factor receptor superfamily, member 1a): Tnfrsf1a<tm1Imx>/Tnfrsf1a<tm1Imx> PMID:9551933; Tnfrsf1a<tm1Mak>/Tnfrsf1a<tm1Mak> PMID:18641654; Tnfrsf1a<tm2.1Rsie>/Tnfrsf1a<tm2.1Rsie> PMID:20457915; 3 more
- Tnfrsf1b (tumor necrosis factor receptor superfamily, member 1b): Tnfrsf1b<tm1Imx>/Tnfrsf1b<tm1Imx> PMID:9551933
- Traf2 (TNF receptor-associated factor 2): Traf2<tm1Mak>/Traf2<tm1Mak> PMID:9390694
- Trem2 (triggering receptor expressed on myeloid cells 2): Trem2<em2Bwef>/Trem2<em2Bwef> PMID:28559417
- Trex1 (three prime repair exonuclease 1): Trex1<em3Gpt>/Trex1<em3Gpt> PMID:36217001
- Trim38 (tripartite motif-containing 38): Trim38<tm1(KOMP)Vlcg>/Trim38<tm1(KOMP)Vlcg> PMID:26392463
- Trim8 (tripartite motif-containing 8): Trim8<tm1Hbsh>/Trim8<tm1Hbsh> PMID:28747347
- Trp53 (transformation related protein 53): Trp53<tm1.2Awbr>/Trp53<tm1.2Awbr> PMID:21411755
- Ube2s (ubiquitin-conjugating enzyme E2S): Ube2s<tm1.1Smoc>/Ube2s<tm1.1Smoc> PMID:32814047
- Unc93b1 (unc-93 homolog B1, TLR signaling regulator): Unc93b1<3d>/Unc93b1<3d> PMID:16415873
- Wwp2 (WW domain containing E3 ubiquitin protein ligase 2): Wwp2<tm1.1Yyiw>/Wwp2<tm1.1Yyiw> PMID:23479606
- Zc3h12a (zinc finger CCCH type containing 12A): Zc3h12a<tm1Fum>/Zc3h12a<tm1Fum> PMID:21115689

Identifier: MP:0008553
Synonyms: increased circulating cachectin level; increased circulating TNFA level; increased circulating tumor necrosis factor alpha level; increased circulating tumour necrosis factor alpha level; increased circulating tumour necrosis factor level
Parent terms: is a abnormal circulating tumor necrosis factor level; is a increased circulating cytokine level
